Organism: Mus musculus
Source: MSigDB 2026.2.Mm, Mammalian Phenotype Ontology

Members (11):
Bckdhb Hpcal1 Pdxp Slc6a19 Pdk4 Dao Mlxip Slc38a3 Slc43a2 Dbt Slc25a4

Gene set: MP_ABNORMAL_ALANINE_LEVEL
anomaly in the amount of alanine, an alpha-amino acid that consists of propionic acid bearing an amino substituent at position 2
Exact source: MP:0031638
